# NONHSAG043578

Organism: Homo sapiens
Source: miEAA, NPInter mature

microRNAs (3):
hsa-miR-33a-3p hsa-miR-487b-3p hsa-miR-33b-3p
